Organism: Homo sapiens
Source: Human Phenotype Ontology gene annotations

Genes with this phenotype in their diseases (3):
- RSPO2 (R-spondin 2): Tetraamelia-multiple malformations syndrome (ORPHA:3301, frequent)
- TBX4 (T-box transcription factor 4): Tetraamelia-multiple malformations syndrome (ORPHA:3301, frequent)
- WNT3 (Wnt family member 3): Tetraamelia-multiple malformations syndrome (ORPHA:3301, frequent)

Phenotype: Acromelia of the lower limbs
Shortening of the legs predominantly affecting terminal parts of the leg in relation to the upper and middle arm segments.
Identifier: HP:0010494
Parent terms: is a Aplasia/hypoplasia involving bones of the lower limbs; is a Acromelia
